# Mismatch repair

Organism: Rattus norvegicus
Source: Wikipathways, Enrichment Map gene sets

Genes (5):
- Lig1 (DNA ligase 1)
- Msh2 (mutS homolog 2)
- Pcna (proliferating cell nuclear antigen)
- Pold1 (DNA polymerase delta 1, catalytic subunit)
- Rfc1 (replication factor C subunit 1)

Identifier: WP1295
